regulation of cell cycle switching, mitotic to meiotic cell cycle
Nakaseomyces glabratus CBS 138, Gene Ontology annotations

Any process that modulates the frequency, rate, or extent of mitotic to meiotic cell cycle switching, the process in which a cell switches cell cycle mode from mitotic to meiotic division.

Identifier: GO:0110044
Parent terms: is a regulation of mitotic cell cycle; is a regulation of cell cycle process; is a regulation of meiotic cell cycle
Regulates: regulates cell cycle switching, mitotic to meiotic cell cycle
Child terms with annotated genes: negative regulation of cell cycle switching, mitotic to meiotic cell cycle (3)
Aspect: biological process
Evidence codes: IEA electronic annotation

Genes annotated directly (1):
- CAGL0H07535g: acts upstream of or within, IEA

Further genes annotated to more specific terms (2):
- CAGL0F00495g
- CAGL0I05390g
